muscle structure development
Danio rerio, FishEnrichr library Phenotype GeneRIF

Set type: genes linked to the term through PubMed papers that mention both

Genes (12):
qkia, gpc4, cavin1b, wls, ren, wnt5b, wnt9a, tpm3, smyd1a, wwtr1, notch1a, serpine1
